# vinorelbine

Organism: Homo sapiens
Source: Probes & Drugs

Targets (26):
- TUBB2A (tubulin beta 2A class IIa): inhibitor; biochemical pActivity 6.16; drug target
- TUBB4A (tubulin beta 4A class IVa): inhibitor; biochemical pActivity 6.16; drug target
- KMT2A (lysine methyltransferase 2A): biochemical pActivity 6.0
- TUBB8 (tubulin beta 8 class VIII): inhibitor; biochemical pActivity 6.16; drug target
- TUBB4B (tubulin beta 4B class IVb): inhibitor; biochemical pActivity 6.16; drug target
- MAP4 (microtubule associated protein 4): modulator
- FFP: biochemical pActivity 4.56
- TUBA1C (tubulin alpha 1c): inhibitor; biochemical pActivity 6.16; drug target
- TUBB1 (tubulin beta 1 class VI): inhibitor; biochemical pActivity 6.16; drug target
- TUBA1B (tubulin alpha 1b): inhibitor; biochemical pActivity 6.16; drug target
- MAPK1 (mitogen-activated protein kinase 1): activator
- TUBA3E (tubulin alpha 3e): inhibitor; biochemical pActivity 6.16; drug target
- FBXO3 (F-box protein 3): biochemical pActivity 4.75
- TUBA4A (tubulin alpha 4a): inhibitor; biochemical pActivity 6.16; drug target
- KCNH2 (potassium voltage-gated channel subfamily H member 2): biochemical pActivity 5.26
- TUBB2B (tubulin beta 2B class IIb): inhibitor; biochemical pActivity 6.16; drug target
- CYP3A4 (cytochrome P450 family 3 subfamily A member 4): cellular pActivity 6.0
- TUBB (tubulin beta class I): inhibitor, antagonist
- TACR2 (tachykinin receptor 2): cellular pActivity 6.03
- OPRM1 (opioid receptor mu 1): biochemical pActivity 5.17
- TUBA1A (tubulin alpha 1a): inhibitor; biochemical pActivity 6.16; drug target
- TUBB3 (tubulin beta 3 class III): inhibitor; biochemical pActivity 6.16; drug target
- BCL2 (BCL2 apoptosis regulator): degrader
- MEN1 (menin 1): biochemical pActivity 6.0
- TUBA3C (tubulin alpha 3c): inhibitor; biochemical pActivity 6.16; drug target
- TUBB6 (tubulin beta 6 class V): inhibitor; biochemical pActivity 6.16; drug target
